AMZ2P1 (Homo sapiens): relations recorded in curated interaction databases

AMZ2P1 interacts with LIG4 (BioGRID) [PMID 22990118].